# magnesium chelatase activity

Organism: Dictyostelium discoideum
Source: Gene Ontology annotations
Aspect: molecular function
Evidence codes: IEA electronic annotation

Catalysis of the reaction: ATP + H2O + Mg2+ + protoporphyrin IX = ADP + 3 H+ + Mg-protoporphyrin IX + phosphate.

Genes annotated directly (1):
- DDB_G0269294 (hypothetical protein): enables, IEA

Identifier: GO:0016851
Parent terms: is a ligase activity, forming nitrogen-metal bonds, forming coordination complexes
